Gene signatures from one study (part 2 of 2)
Organism: Homo sapiens
Source: MSigDB 2026.2.Hs, cell type signatures
Publication: Gao S et al., PMID 29802404
Datasets: GSE103239

GAO_LARGE_INTESTINE_ADULT_CF_GOBLET_CELL_SUBTYPE_1
 Source: Supplementary Table 5: Adult L-Intes_Cell Type_Markers.
24 genes: ARHGAP31, B3GNT6, CAPN9, CBFA2T3, CCNJL, CEP192P1, FAM174B, FAM177B, FAXDC2, FER1L6, FFAR4, FRMD3, GALNT8, GPR153, KLK15, LRRC26, MB, MYRIP, PFKFB4, RASD2, SYTL5, TBX10, TPSG1, TRPA1

GAO_LARGE_INTESTINE_ADULT_CG_GOBLET_CELL_SUBTYPE_2
 Source: Supplementary Table 5: Adult L-Intes_Cell Type_Markers.
57 genes: AZU1, DCN, ST8SIA1, SYNPO2, C1S, LEMD1-AS1, SPACA6-AS1, ANTXR1, LINC02078, KDR, MNDA, GAN, LINC01744, VIPR2, ACTE1P, BNC2, DNAH5, ANKRD45, MUC19, FGD5P1, SULT1C4, SLC36A2, DSC3, ZNF606-AS1, RYR2, GNRHR2, MCMDC2, SMIM17, ADAMTS4, NOS1, HAND2-AS1, FYB1, KCNMB4, PXDC1, SYCP2, PTGIS, ACBD7, IL10, CLEC14A, DEFA4, GRM6, ZFP42, LINC02444, CEACAM22P, FZD4, ARGFX, LINC01448, KLRD1, LRRN1, FERMT2, LINC01205, VWF, MPDZ, GABRB2, RNF212, ZNF114, IGFBP5

GAO_LARGE_INTESTINE_ADULT_CH_MKI67HIGH_CELLS
 Source: Supplementary Table 5: Adult L-Intes_Cell Type_Markers.
107 genes: ANLN, APOBEC3B, ARHGAP11A, ARHGAP11B, AURKB, BIRC5, BUB1, BUB1B, CCDC74A, CCNA2, CDC25C, CDC45, CDCA2, CDCA3, CDCA5, CDCA8, CDH16, CENPA, CENPF, CENPH, CEP55, CHAF1B, CIP2A, CIT, CKAP2L, DDIAS, DDX11-AS1, DEPDC1, DEPDC1B, DIAPH3, DNA2, DSCC1, DTL, E2F8, ELAVL2, EME1, ERCC6L, ESCO2, ESPL1, EXO1, FAM111B, FAM201A, FANCB, FANCD2, FCAMR, FEN1, FOXM1, GJB7, GTSE1, H1-5, HJURP, HMMR, HROB, IQGAP3, KIF11, KIF15, KIF20A, KIF23, KIF2C, KIF4A, KIFC1, LINC00628, LYPD5, MAILR, MCM10, MKI67, MNS1, MYBL2, MYO3A, NCAPG, NCAPH, NDC80, NEIL3, NEURL3, NRM, NUF2, OIP5, PARPBP, PBK, PDIA2, PIF1, PIMREG, PKMYT1, PLK4, POC1A, RAD51, RAD51AP1, RAD54B, RAD54L, RDM1, REXO5, RGP1, SERPINA6, SKA3, STAG3, TACC3, TDRKH, TEDC2, THAP10, TMEM237, TMPO-AS1, TOP2A, TPX2, TRIP13, TROAP, UBL7-DT, ZNF599

GAO_LARGE_INTESTINE_ADULT_CI_MESENCHYMAL_CELLS
 Source: Supplementary Table 5: Adult L-Intes_Cell Type_Markers.
361 genes: IRF5, RASA3, ABCB9, HLA-DOB, COL4A4, HCLS1, SYNGR1, SLC2A3, TNFRSF17, CD27, GABRR2, DENND5B, LAMP3, PNOC, S100A4, PCBP1-AS1, CST7, PRDM1, LAMA5, CD2, PIK3CG, TRPV2, CAV1, KCNAB2, SLC47A1, CD48, RAB30, FICD, TCF4, IGFLR1, IL16, IGLL5, ADA, LINC01480, DERL3, FER1L4, SEPTIN6, TMC8, CHST15, CCDC69, KLHL5, APBB1IP, SRGN, LSP1, SLC7A7, ELMO1, PDK1, WNT10A, THEMIS2, NKG7, PTPRCAP, ARHGDIB, CYBB, ICAM1, NCF1B, BLK, ENO2, IL12RB1, ITGA4, ACAP1, RAB34, ISG20, ITGB2, GPR15, ANKRD44, CLIP4, TNFRSF18, GYPC, PDE4B, ZEB1, PTPRC, CABLES1, IL27RA, FCGR2B, IGF1, CD37, TRAF3IP3, SCPEP1, PCED1B-AS1, ALOX5AP, MEI1, DAPP1, LY6E, CYTOR, SLC1A4, MIAT, PAIP2B, SP140, TMEM156, CLEC2B, LINC00582, SELPLG, CHST11, DOK2, ST3GAL6, TRPV3, LINC00996, ARHGAP4, HCST, CREB3L2, TASL, CD300A, POU2F2, SLAMF7, ALOX5, LGALS1, COL24A1, SPINK2, IKZF1, OSR2, GPLD1, CYRIA, NFATC1, CCR10, BLVRA, TEX14, CEP128, SFMBT2, EMB, TP53INP1, GNG2, P2RX5, RGS19, P2RY10, HOMER3, CPNE5, IFNAR2, NUGGC, CDKN2A, GLDC, COL18A1, NIBAN1, CIBAR2, CEP85L, TPST2, RASSF5, RFLNB, LINC00309, HERC5, EAF2, SEC14L1, MYO5A, GPSM3, GPR65, LILRB1, KLHL6, TET1, FGD2, RGCC, VPREB3, STX11, ERN1, ZEB2, ARHGAP25, LY9, FRMD6, LIMD2, ARHGAP15, TMEM45A, CTSW, MAP4K1, CLECL1, NXPE3, STAT4, ASB2, SLC7A5, GLIPR1, WAS, FGL2, A1BG, IFFO2, CYTIP, CD79B, POU2AF1, TNS1, RELT, ARHGAP9, APOBEC3G, CD53, FCRL5, TRG-AS1, HHEX, MSN, GOLGA8IP, ANXA6, GIMAP4, GSTM2, SLC12A4, DTNB, FCRL2, ANKRD28, WAKMAR2, PLEKHO1, CSF2RB, KCNN3, LINC-PINT, NCKAP1L, BST2, AMPD1, ATP8B2, BNIP3, NLRP1, STAP1, PHGDH, GLCCI1, SKAP1, ANKRD36BP2, PTPN7, FAM117A, RGS1, RASAL3, SIT1, FLI1, LCP1, AQP3, NCF1C, CD69, CCDC88A, ZAP70, AIM2, KIF19, TAGAP, RNF122, FYB1, DENND6B, ABI3, GAMT, MANEA, RASGRP3, C1QC, EVI2B, CIMAP1B, PPM1K, IL23A, UAP1L1, ITGA8, SPOCK2, SASH3, CD7, TNF, PGLYRP2, SYNE3, GPR183, PAQR6, ZBP1, LCK, CORO1A, FLT3LG, DOK3, PARVB, SEPTIN1, TUBG2, FXYD5, PPP1R16B, ADA2, GRK5, XCL2, ICAM4, MYO1G, LAPTM5, FYN, TNFRSF4, VIM, CYTH4, C16orf54, CSGALNACT2, NR3C1, CD3E, LAX1, EMP3, IL10RA, HVCN1, SLAMF1, BRSK1, IRAG2, RHEX, RCSD1, P2RX1, PECAM1, HYCC1, PLAAT3, CD19, OSBPL3, CD3D, RRAGD, CD79A, RHOQ, ST8SIA4, MZB1, WIPF1, KCNA3, SUSD3, ITGB7, CCDC102A, PPP1R18, CERCAM, TBC1D10C, CLMB, LINC02384, RUNX2, ZNF532, NCF1, MYL2, PTPRS, LINC02362, ADAM28, SLFN11, GMFG, BASP1, BTN2A2, IL7R, FCMR, INPP5D, RUNX3, DUSP5, TPSAB1, TPSB2, HLA-DPA1, TGFB1, ST3GAL1, MICB, CYP4F29P, CD52, ITGAL, ARHGAP6, COQ10A, SLA, BTK, ADAM19, EVI2A, IRF4, ANKRD20A11P, IL10RB-DT, ADAM8, SELENOM, JSRP1, GNG7, OAS2, SNAI3, TRIB2, TNFRSF13B, CDK14, LRRC8C, CFAP54, NR4A3, SPAG4, NCF4, DOCK2, PRKCB, PARVG, ADGRG5, SAMSN1, MX2, TRIM69, MEF2C, RHOH, BMF, LY96, ARHGAP30, DOCK8, COL9A3

GAO_LARGE_INTESTINE_ADULT_CJ_IMMUNE_CELLS
 Source: Supplementary Table 5: Adult L-Intes_Cell Type_Markers.
504 genes: EMILIN1, TIMP3, PPP1R16B, RBP5, CNTLN, PLEK, LAMA5, FLT1, C8G, KANK2, CXCL12, EFEMP2, FAM13C, ARMCX1, A2M-AS1, TPM2, LAMA4, WWC3, NOTCH4, CCL11, MFGE8, COL13A1, NPR3, UNC5C, SCUBE2, JAM3, MGP, LBH, OLFML3, SGCE, CCDC102B, SLC7A2, LRRC49, STEAP4, RASIP1, F10, PITX1, TNFAIP2, LCA5L, EGFL7, CAVIN3, TRPC1, CALD1, MAF, FILIP1L, IL1R1, IGDCC4, CPAMD8, ENG, APOL4, MYCT1, JAK2, PFN1P2, CD93, COL4A6, ETS1, CDH11, HTRA1, PLAU, C14orf132, CEP112, DMD, DZIP1, NFATC4, SDC2, PCDH18, FAM24B, ABCA8, FKBP10, TMEM47, GGT5, VSTM2A-OT1, GBP4, COL6A3, MFAP4, FBN1, ADAMDEC1, PCAT19, MAGI2-AS3, HEG1, NNMT, ADAMTS1, RFTN1, MCAM, TET1, MX2, NSG1, TNS1, TBX2, HTR3B, SCARF2, LGI4, CAV1, TSPAN2, IGFBP5, C1S, PCOLCE, WWTR1, PROCR, NRP1, ANGPT1, BMP4, CHST7, ADAMTS5, RBMS1, COLEC12, TNS2, CCL2, PECAM1, NEGR1, SPARC, COL6A1, ENSG00000275563, ETV1, AXL, SOX6, DPYSL3, JAM2, PDLIM7, RAMP2, PTGS1, KIRREL1, COL5A1, ZKSCAN8P1, ISLR, ZEB2, TRPA1, KANK3, SNED1, ABI3BP, COL27A1, PXDN, FBLN1, APLNR, WDR35, PDE1C, THBD, RAPGEF3, GLI3, EVA1B, FBXL7, PKD2, CHL1, COXFA4L2, PTH1R, TMEM204, RBP1, CCDC8, RHOJ, PCDH19, ITGA1, SYDE1, CALCRL, SCN7A, CDH5, MMRN2, LINC01082, AEBP1, PDE2A, WFS1, MSC-AS1, DKK3, ADGRB3, GJA4, HOXB2, DNM3OS, WNT5A, QKI, GKN1, CFH, IRAG1, SYDE2, FOXF1, NKX2-3, OBSCN, A4GALT, CYBRD1, LAMC3, TRIM49B, CCM2L, MAMDC2, KIFC3, ANTXR1, APOD, FHL1, RAMP3, RUNDC3B, LAMB2, FAM20C, RAB34, ISYNA1, GLIS2, PLXND1, ARHGAP6, ACKR3, TEK, FOXQ1, LINC00472, SPART, RASAL2-AS1, ENHO, LOX, ITGA5, TMEM119, NDUFAF4P1, NOTCH3, ZNF687, IGFBP7, GJA1, COL3A1, EDNRA, COL6A2, SOBP, LDB2, SAMD4A, PGF, SMARCA1, PINLYP, ADGRA2, ANXA6, FSTL1, CCDC80, SALL1, SNAP91, PTCH1, EPIST, BST2, TMEM273, RBM15-AS1, MXRA5, SFRP1, DCN, FLNA, CLEC11A, MMP19, SGCD, SDC3, COL1A2, EDNRB, NDST1, CLEC3B, CDH13, ARHGEF17, TGFBI, MSN, CYYR1, DCHS1, EHD2, SEPTIN4, RGS5, ACSL4, ADGRF5, ECM1, LHFPL6, RFLNB, COL1A1, GPC6, KIAA1755, CSMD3, VSTM2A, PAM, PLVAP, CLIC2, MSRB3, AOC3, PLAC9, IGFBP3, POU5F1P4, POSTN, NUAK1, FBLN5, DLC1, ROBO4, TSPAN9, BMPER, RIPOR1, CYGB, CRIP2, GIMAP8, COL4A2, F2RL3, ZEB1, SLC24A3, ZCCHC24, THY1, LIFR, VWF, SOX7, MEIS3, COL5A2, CD4, PEAR1, EMCN, SGTB, TSPAN4, STMN2, IFIT5, TGFBR3, DACT1, PHGDH, CD34, MAP7D3, SCD5, MRC2, DYNC2H1, OLFML2A, CAVIN2, CLMP, NR2F1-AS1, CD36, PTCH2, NEXN, CTSF, ECSCR, TRPV2, ACTA2, MCTP1, ADGRL3, TMTC1, ELMO1, MMP11, GIMAP7, TCF4, HIGD1B, BGN, CBX6, GALNT15, VCAN, PMP22, FRMD6, MYL9, JCAD, CAV2, COL12A1, IL33, AGT, CSF1, TCF21, MAP1B, GASK1B, IGFBP6, PPP1R14A, ESAM, SULF1, ARL10, PGBD1, NES, IFI44L, PDGFC, GUCY1A1, CRISPLD2, EGFLAM, THSD1, PTPRM, S1PR3, INHBB, FRY, LRRC32, SLC2A3, ABLIM3, PTPRS, CPED1, CSF3R, FST, GIMAP6, FGFR1, PDGFRA, ANKRD29, PDLIM4, ARHGEF15, COL14A1, PHF10, RYR3, SERPING1, STARD8, GNG11, PDE7B, CAVIN1, RECK, MMP2, EFEMP1, LRRN3, LIMCH1, SNAI2, CLEC14A, SLC15A3, ADH1B, ALDH1A3, RBPMS, MXRA7, TGM2, COL15A1, ARHGAP29, GPX3, ANGPTL2, CXCL14, A2M, LUM, LMOD1, SGIP1, COL5A3, PDE1A, ALKAL2, GLP2R, FAM107A, BCL6B, LRP1, ADAM28, ITIH5, CNRIP1, TTC7B, RAI14, SERPINF1, LINC01876, MEG3, TUBB6, SNX18, STOX2, SPARCL1, TSHZ3, STC1, CYP27C1, ENPP2, ZNF667-AS1, ZNF155, ANXA1, C1R, SLC12A4, GRK5, HS6ST1, RAB8B, RBMS3, AMOTL1, MAPK10, STOM, HECW2, SHC2, LIMS2, FADS1, LY6E, PDGFRB, RPS6KA2, SYNM, ZNF521, OLFM1, SCARA5, KCNJ8, PLEKHA4, C11orf96, FGD5, SHANK3, LTBP2, CSPG4, TFPI, CDH6, SYNPO2, WWC2, MXRA8, ITGA7, SLC38A6, COL4A5, PTN, NID1, MEIS2, COL4A1, SOX18, APOE, COX7A1, SLFN11, TSHZ2, TSPAN11, FXYD6, ANKRD20A8P, KLHL5, ASAP1, FOXF2, GULP1, ITPR1, EMID1, PREX2, FXYD1, NPAS3, OR7E47P, PDGFD, PPP1R18, XIRP2, AICDA, FERMT2, CLDN5, TIMP2, ADAM19, PLAT, GDNF, LAMC1, COL18A1, LCAT, CHST11, ADAM33, ITGA11, PAPPA, SPON2, PDPN, FABP4, FENDRR

GAO_SMALL_INTESTINE_24W_C1_TUFT_PROGENITOR
 Source: Supplementary Table 4: S-Intes_24W_Markers.
11 genes: HOXA5, NECAP1, ARG2, GSS, IER3, CCL2, ZNF609, TUBA8, H1-0, ANAPC1P2, TPM2

GAO_SMALL_INTESTINE_24W_C2_PROCRPOS_PROGENITOR
 Source: Supplementary Table 4: S-Intes_24W_Markers.
22 genes: CD248, CDH9, CUEDC2, FLRT2, GPC3, GPX7, IGFBP5, IL11RA, ITM2A, LHFPL6, LRRC17, MEOX2, MFAP4, MGP, PCOLCE, PI15, PLAC9, PRAF2, RAB23, RAMP2, RCN3, SFRP2

GAO_SMALL_INTESTINE_24W_C3_ENTEROCYTE_PROGENITOR_SUBTYPE_1
 Source: Supplementary Table 4: S-Intes_24W_Markers.
48 genes: AADAC, ADH1C, ATP2A1, BOP1, C17orf78, CA3, CAMKV, CASC2, CCL25, CD24, CDK5, CHCHD10, COMMD1, CYP2J2, DMBT1, DNAJC14, DRG2, DUS3L, ENPP4, FCSK, GCNT1, GSTA1, GSTA2, HDDC3, KIF26B, MATN1-AS1, MGST1, NR5A2, PCYOX1L, PEX14, PIGH, PLEK2, POF1B, PRR15, PRR15L, RNASE6, SCARNA2, SLC2A1, SLC35A4, SLC35H1, SLC51B, ST20, STARD13-AS, TATDN1, TSPAN8, TTR, VPS26B, ZNF586

GAO_SMALL_INTESTINE_24W_C4_ENTEROCYTE_PROGENITOR_SUBTYPE_2
 Source: Supplementary Table 4: S-Intes_24W_Markers.
97 genes: ABCC2, ABRACL, ACP5, AFP, AGT, ALDOB, ALPI, ANXA4, AOC1, APOA1, APOA4, APOB, APOC3, AQP1, ASAH1, ATP1B3, C11orf86, C8G, CELP, CFB, CFI, CHST13, CNKSR1, CTSA, DAB1, DDC, DOK7, DPEP1, DPP4, EMB, ENPP7, ETNK2, FABP2, FAH, FAM110C, FBP1, FBXO2, G0S2, GCHFR, GJB1, GLRX, GOLT1A, HHLA2, IFI30, IL22RA1, IL32, KEL, MAMDC4, MEP1A, MFSD2A, MS4A8, MST1, MUC13, MYO1A, MYORG, NAGS, NPL, NR0B2, OCIAD2, OSGIN1, PLAGL2, PNCK, PNP, PON2, PRSS3, RAB25, RARRES1, RBP2, RBP4, RGN, RNF128, RNF186, S100A9, S100G, SEC11C, SERPINA4, SLC34A3, SLC46A3, SLC5A9, SLC6A19, SLC7A7, SLC9A3-OT1, SMIM1, SMIM24, STARD5, SULT1B1, TGM2, TM4SF20, TMEM144, TMEM86B, TMT1B, TREH, TSPAN13, UGT3A1, VTN, XPNPEP2, ZDHHC12

GAO_SMALL_INTESTINE_24W_C6_GOBLET_CELLS
 Source: Supplementary Table 4: S-Intes_24W_Markers.
46 genes: ABCA4, ACSS2, ATAD5, BCAS1, C8orf44, CCDC160, CENPM, CFHR4, CLCA1, ERN2, ESR1, FAM193B, FAM3B, FCGBP, FUT6, GAU1, GRPEL2, GSN, GSTCD, HEPACAM2, KLK1, KRT19, LINC01994, MAGEF1, MCM3AP-AS1, MSANTD2, MT1M, MUC2, MYO1F, NEURL1, PAX3, PLEKHG6, REG4, REP15, RNASE1, SPDEF, SPINK4, SRP72, ST6GALNAC1, STARD10, STXBP5-AS1, SYP, TFF1, TSPYL5, VAMP4, ZBTB24

GAO_SMALL_INTESTINE_24W_C7_SECRETORY_PROGENITOR
 Source: Supplementary Table 4: S-Intes_24W_Markers.
52 genes: ABCA7, ADAMTS16, AMER3, BANK1, BCAM, C12orf71, CACNB4, CC2D2A, CCDC146, CHD5, CHM, CIP2A, COL9A3, CSN2, ENSG00000280552, EPHA10, EVC2, EZH1, FADS6, FOXD2, GABRB2, GAD2, GLIS3, GNAO1, H1-10-AS1, HCN1, HTR1D, KCNQ2, KCNT2, KIF1A, LAMA1, LHX9, LINC00299, LINC00368, LINC00639, LINC01289, LINC02903, MX1, OGFRL1, OR4N3P, POU2AF1, PTPN13, RASAL2-AS1, SRPX2, SV2B, SYT16, TBC1D22A-AS1, TCEANC2, TMEM201, ZNF23, ZNF385B, ZNF662

GAO_SMALL_INTESTINE_24W_C9_ENTEROENDOCRINE_CELL
 Source: Supplementary Table 4: S-Intes_24W_Markers.
62 genes: PCDH8, MIR646HG, RASA1, PPP1R18, ISLR, PCDH10-DT, ACBD4, LOX, CHMP1B2P, TTLL3, FAM162B, RTL5, WHAMMP3, GFRA2, SACS, FBXL7, MADCAM1, MEI4, C1QTNF3, CPA1, APCDD1, METTL1, PRDM14, ARSI, DPT, AOX1, LINC00942, ZNF608, ARMH4, RFX3-DT, ITIH4-AS1, LINC02208, HOXC11, TRPC3, ELANE, ASB8, SCP2D1-AS1, LINC01354, AKR1D1, TRIQK, TOE1, LSAMP-AS1, KCNAB1-AS1, SHISA3, RPL23AP82, POMGNT2, SLC36A4, ENSG00000275765, CPZ, PLSCR5, ZBBX, NANOS1, RHBDD1, TRIM62, P4HA2-AS1, LINC00299, ACSM1, SH3GL1P1, NTF3, ZNF503-AS1, BEND4, MSC

GAO_STOMACH_24W_C1_PROCRPOS_MULTIPOTENT_PROGENITOR
 Source: Supplementary Table 4: Stomach_24W_Markers.
40 genes: ANKRD37, C2CD2, CASP3, CDC45, CENPQ, DDX31, DNAL4, DTX3L, FAM229A, GJC2, GPT2, H2AX, INTS15, KIAA1586, KLHL11, LGSN, LRRC57, MAML2, MTA1, MTOR, NUDT8, PITPNM2, PLD1, PLK4, POMT2, PPIH, PWWP2B, RPE, SCARF2, SGK1, SLC25A38, SLX4IP, SNX7, TRAF4, UBE2S, ZFAND1, ZFP41, ZNF143, ZNF354C, ZNF571

GAO_STOMACH_24W_C2_TFF2POS_MULTIPOTENT_PROGENITOR
 Source: Supplementary Table 4: Stomach_24W_Markers.
7 genes: TBC1D15, PROM1, UBE2D1, TCIM, ECE1, PTP4A3, SUPT7L

GAO_STOMACH_24W_C4_PARIETAL_PROGENITOR
 Source: Supplementary Table 4: Stomach_24W_Markers.
8 genes: CCDC80, KERA, CFH, FKBP14, ANXA1, FGD5, HBB, H6PD

GAO_STOMACH_24W_C5_PUTATIVE_PIT_CELL_PROGENITOR
 Source: Supplementary Table 4: Stomach_24W_Markers.
55 genes: ACTC1, ADRA1D, AK4, ALDH1B1, BARX1, BCL11A, BCL2, BMPER, CAPS, CFAP221, CFL2, CNN1, CORO1C, DHX35, DIXDC1, FBXO32, GBP2, HACD1, HSPB8, IL17B, KCNMB1, LAMA5, LDB3, LIMS2, LRP5, LRRFIP2, MICALL1, MVB12B, NFIX, NPB, NRXN3, OLR1, P2RX4, PIPOX, PPP1R14A, RASSF3, RPRD1B, RSPO3, RTL5, SBSPON, SETD1B, SGCA, SLC24A3, SLC2A4, SMG8, SRF, TAFA4, TIMM17A, TMEM47, TMEM51, TNFAIP8, VSNL1, WFDC1, WIF1, YBEY

GAO_STOMACH_24W_C6_PIT_CELL
 Source: Supplementary Table 4: Stomach_24W_Markers.
13 genes: SALL4, DCUN1D3, GREM2, NTN1, RSPO2, ADAMTS6, GALNT7, MBD1, BLOC1S3, RBL1, ZNF747, FAHD2B, TMEM135
